Organism: Homo sapiens
Source: Harmonizome dataset GO Biological Process Annotations 2023
Set type: biological process
Association: gene-biological process associations from curated gene annotations
Measurement: association by literature curation

Genes (284):
ABCB6, ADAM22, ADAM23, ADGRA2, ADGRG1, ADGRL2, ADGRL3, ADORA2A, AFF2, AFG2A, AGTR2, AHI1, AIM2, ALDH3A2, ALDH5A1, AMIGO1, AMIGO2, AMIGO3, ANAPC7, ANKLE2, APEX1, APLP1, APLP2, APOD, APP,
ARNT2, ASIC2, ATN1, ATOH1, ATP6AP2, ATXN1, B3GNT5, BAG6, BPTF, BRINP3, BTD, C1QA, C3, CA10, CADM2, CAPG, CCL14, CDH2, CDK5, CDK5R1, CDK5R2, CDK5RAP1, CDK5RAP2, CDK5RAP3, CELSR1,
CHD7, CHD8, CHST8, CIC, CLN5, CNTN1, CNTN4, CNTN5, CNTN6, CNTNAP2, COL4A1, COX7B, CTNS, CX3CR1, CXCR4, CYP26C1, DCLK1, DCX, DDIT4, DHX30, DHX37, DLL1, DLX2, DMBX1, DNAJC30,
DNER, DSCAML1, ECRG4, EEF1AKMT4-ECE2, EGR2, EIF2B2, EIF2B5, ELP3, EML1, EMX1, EMX2, EOMES, EPHA7, FLNB, FOXG1, FOXJ1, FOXR1, GBA2, GIT1, GIT2, GLIS2, GRHL2, GRIK1, GRIN1, GRIN2A,
GRIN2B, GRIN2C, GRIN2D, GSN, GSTP1, GSX1, HES5, HESX1, HPCAL4, HSPG2, IER3IP1, IL1RAPL2, ITGAM, JARID2, JHY, JRKL, KDM4B, KLK6, LIG4, LMTK1, LOXL3, LSR, MACROH2A2, MAL, MAP1S,
MARCKS, MARCKSL1, MAST1, MATCAP1, MBL2, MDGA1, MEIS1, MEIS2, MEIS3P1, MEIS3P2, MELTF, MFSD2A, MINK1, MNX1, MOG, MSI1, MSI2, MYRF, NCKAP1, NCOA6, NDRG4, NDUFS4, NES, NEUROG3, NF1,
NFASC, NFIB, NHEJ1, NHLH1, NHLH2, NIPBL, NKX2-1, NKX2-2, NMUR2, NNAT, NOTO, NPAS1, NPAS2, NPTX1, NR4A2, NRCAM, PAFAH1B2, PAFAH1B3, PAX6, PAX8, PBX1, PBX2P1, PBX3, PBX4, PCDH18,
PDGFC, PHF8, PHGDH, PITPNM1, PKD1, PKD2, PLXNB2, POMK, POU3F3, POU6F1, POU6F2, PPP1R17, PPT1, PRKN, PROP1, PROX1, PSPN, PTCH1, PTEN, PTPN11, PTPRZ1, PTS, QARS1, RAB18, RAB3GAP1,
RBBP4, RBBP7, RELN, RNF103, ROBO2, ROGDI, RPS6KA3, RPS6KA6, RTN1, RTN3, RTN4, S100B, SCIN, SCTR, SEMA6B, SERPINI1, SETD1A, SH3GL1, SH3GL2, SH3GL3, SHC3, SHH, SHROOM2, SHROOM4, SIX3,
SLC23A2, SLC2A1, SLC6A17, SLC8A3, SMARCA1, SMG9, SMO, SNTG2, SOX10, SOX11, SOX12, SOX3, SOX4, SOX6, SOX8, SOX9, SPINK5, SPOCK1, SPTBN1, STAT3, SYNJ1, SYNJ2, SZT2, TAGLN3, TBC1D23,
TBR1, TGFBR2, THOC6, TMX2, TPP1, TPPP, TUBGCP2, UBE3A, UFC1, UFM1, UGP2, UGT8, UTP3, VAX1, VAX2, VCX, VCX2, VCX3A, VCX3B, VCY, VIT, VPS13B, WWP1, ZBTB16, ZFHX2,
ZFHX3, ZIC1, ZIC2, ZIC3, ZIC4, ZIC5, ZNF335, ZNF76, ZPR1

Gene set: central nervous system development
The process whose specific outcome is the progression of the central nervous system over time, from its formation to the mature structure. The central nervous system is the core nervous system that serves an integrating and coordinating function. In vertebrates it consists of the brain, spinal cord and spinal nerves. In those invertebrates with a central nervous system it typically consists of a brain, cerebral ganglia and a nerve cord. (Gene Ontology, GO_0007417)
Link: http://amigo.geneontology.org/amigo/term/GO_0007417
